Organism: Mus musculus
Source: miRecords validated targets

Validated targets (1):
- Runx2 (runt related transcription factor 2): PMID 21628588

microRNA: mmu-miR-204
